# uveal melanoma

Organism: Homo sapiens
Source: DISEASES (Jensen lab), experiments channel; confidence from 1 to 5

A uveal cancer that has material basis in uvea pigment cells.

Genes annotated directly: confidence 1, TIGA (7):
CLPTM1L, EFCAB11, KCNK13, SLC6A18, SLC6A3, TDP1, TERT

Identifier: DOID:6039
Synonyms: melanoma of uvea
Parent terms: is a melanoma; is a uveal cancer
Child terms with annotated genes: uveal epithelioid cell melanoma (3)
